Cell type: Progenitor cell, Corneal epithelium
Species: Mus musculus
Database: CellMarker 2.0
Papers: Bmi1+ Progenitor Cell Dynamics in Murine Cornea During Homeostasis and Wound Healing. Stem cells (Dayton, Ohio) 2017 (PMID 29282831)
Tissue: Corneal epithelium
Condition: normal

Marker genes (1):
- Bmi1 (Bmi1 proto-oncogene, polycomb ring finger): experiment (PMID 29282831)
